ZSCAN26 (Homo sapiens): relations recorded in curated interaction databases

ZSCAN26 interacts with ACP5 (BioGRID) [PMID 33961781]; ATG2B (IntAct/BioGRID) [PMID 26496610]; CCDC136 (IntAct/BioGRID) [PMID 25416956, 32296183]; CCNDBP1 (IntAct/BioGRID) [PMID 25416956]; CDPF1 (IntAct/BioGRID) [PMID 26496610]; CDR2L (IntAct/BioGRID) [PMID 32296183]; CUL3 (BioGRID) [PMID 35563538]; DDA1 (BioGRID) [PMID 37689310]; DDX60L (IntAct/BioGRID) [PMID 26496610]; DHRS9 (BioGRID) [PMID 33961781]; FSD2 (IntAct/BioGRID) [PMID 25416956]; GBF1 (IntAct/BioGRID) [PMID 26496610]; GOLGA6L9 (IntAct/BioGRID) [PMID 32296183]; GRN (IntAct) [PMID 32814053]; H3-3A (BioGRID) [PMID 36089195]; H3-3B (BioGRID) [PMID 36089195]; H3C1 (BioGRID) [PMID 36089195]; H3C10 (BioGRID) [PMID 36089195]; H3C11 (BioGRID) [PMID 36089195]; H3C12 (BioGRID) [PMID 36089195]; H3C2 (BioGRID) [PMID 36089195]; H3C3 (BioGRID) [PMID 36089195]; H3C4 (BioGRID) [PMID 36089195]; H3C6 (BioGRID) [PMID 36089195]; H3C7 (BioGRID) [PMID 36089195].
ZSCAN26 interacts with H3C8 (BioGRID) [PMID 36089195]; HSPB1 (IntAct) [PMID 32814053]; IRGQ (IntAct/BioGRID) [PMID 26496610]; KBTBD6 (BioGRID) [PMID 26186194]; KIF1B (IntAct/BioGRID) [PMID 26496610]; KRTAP10-1 (BioGRID) [PMID 25416956]; KRTAP10-3 (BioGRID) [PMID 25416956]; KRTAP10-4 (IntAct/BioGRID) [PMID 25416956]; KRTAP10-5 (IntAct/BioGRID) [PMID 25416956]; KRTAP10-7 (IntAct/BioGRID) [PMID 25416956, 32296183]; KRTAP10-9 (IntAct/BioGRID) [PMID 25416956]; KRTAP4-12 (IntAct/BioGRID) [PMID 25416956]; LRP4 (IntAct/BioGRID) [PMID 26186194, 28514442, 33961781]; LRRK2 (IntAct) [PMID 24947832]; LSM7 (IntAct/BioGRID) [PMID 21988832]; MRPS27 (IntAct/BioGRID) [PMID 26496610]; MSH3 (IntAct/BioGRID) [PMID 26496610]; MTOR (IntAct/BioGRID) [PMID 26496610]; MTUS2 (IntAct/BioGRID) [PMID 25416956, 32296183]; MYBL2 (IntAct/BioGRID) [PMID 26496610]; MYO1C (IntAct/BioGRID) [PMID 26496610]; NCBP1 (IntAct/BioGRID) [PMID 26496610]; NOTCH2 (BioGRID) [PMID 33961781]; PDE4DIP (IntAct/BioGRID) [PMID 25416956]; PGAM5 (IntAct/BioGRID) [PMID 26496610].
ZSCAN26 interacts with PLIN3 (IntAct/BioGRID) [PMID 26496610]; PMM1 (IntAct/BioGRID) [PMID 26496610]; RBM34 (BioGRID) [PMID 26186194]; RNF4 (BioGRID) [PMID 29180619]; RPL26L1 (IntAct/BioGRID) [PMID 26186194, 28514442, 33961781]; SP110 (IntAct/BioGRID) [PMID 26496610]; SPTAN1 (IntAct/BioGRID) [PMID 26496610]; TDG (IntAct/BioGRID) [PMID 26496610]; TMOD3 (IntAct/BioGRID) [PMID 26496610]; TRAF3IP1 (IntAct/BioGRID) [PMID 26496610]; TRIM11 (IntAct/BioGRID) [PMID 26186194, 28514442, 33961781]; TRIM41 (IntAct/BioGRID) [PMID 25416956]; TRIO (IntAct/BioGRID) [PMID 26496610]; WDR35 (IntAct/BioGRID) [PMID 26496610]; WFS1 (IntAct) [PMID 32814053]; ZFYVE21 (IntAct/BioGRID) [PMID 26496610]; ZKSCAN8 (BioGRID) [PMID 33961781].